Organism: Danio rerio
Source: FishEnrichr library GO Biological Process GeneRIF Predicted zscore
Set type: genes predicted for the term from their co-expression with genes already linked to it

Genes (102):
stat3, gna12a, serpine1, amotl2a, sdc4, hspg2, yap1, trpv4, epas1b, dusp6, mef2ca, gata5, efnb2b, jdp2b, il6st, ednraa, prdm5, kcnh6a, tgfb3, spry4, actn2b, cav1, erg, cdh5, heg1,
rock2a, tmem88a, bmp10, igf2b, ghrb, crim1, avpr1aa, msrb3, klf6a, egfl7, mmp2, vgll4b, tbx20, mical2a, fermt2, popdc2, ltbp3, socs3a, tpm4a, dtnba, popdc1, vclb, tbx5a, il4r.1, fosl2,
plxnb2a.1, mmp14b, hspb11, gata4, ptges, ldb3a, svep1, tie1, gas6, fn1a, aqp8a.1, igfbp6b, ccdc80, adgra2, gata6, rhoua, vegfaa, nppb, ahr2, dpt, net1, kank3, jam3b, wwtr1, myo1cb,
ephb4b, pard6gb, crip2, nppa, creb3l2, flt1, notch1b, nkx2-5, kdr, myo1ea, eng, trim63a, hspb7, msna, ehd1b, ppp2r3a, rnf207b, tnnt2a, mcamb, kdrl, myo18ab, ddit3, lrrc39, foxo4, macf1a,
tnfrsf1a, itga5

Gene list: regulation of transforming growth factor beta receptor signaling pathway (GO:0017015)
